phototransduction, visible light
Homo sapiens, Harmonizome dataset GO Biological Process Annotations 2015

The sequence of reactions within a cell required to convert absorbed photons from visible light into a molecular signal. A visible light stimulus is electromagnetic radiation that can be perceived visually by an organism; for organisms lacking a visual system, this can be defined as light with a wavelength within the range 380 to 780 nm. (Gene Ontology, GO_0007603)

Link: http://amigo.geneontology.org/amigo/term/GO:0007603
Set type: biological process

Genes (86):
- BCO2 (beta-carotene oxygenase 2)
- GNB1 (G protein subunit beta 1)
- PRKCQ (protein kinase C theta)
- RPE65 (retinoid isomerohydrolase RPE65)
- GRK1 (G protein-coupled receptor kinase 1)
- GNAT1 (G protein subunit alpha transducin 1)
- NAPEPLD (N-acyl phosphatidylethanolamine phospholipase D)
- LRAT (lecithin retinol acyltransferase)
- NMT2 (N-myristoyltransferase 2)
- APOC3 (apolipoprotein C3)
- AIPL1 (AIP like 1 HSP90 co-chaperone)
- PDE6G (phosphodiesterase 6G)
- SLC24A1 (solute carrier family 24 member 1)
- RDH12 (retinol dehydrogenase 12)
- GNB5 (G protein subunit beta 5)
- GPC3 (glypican 3)
- GUCA1B (guanylate cyclase activator 1B)
- PDE6A (phosphodiesterase 6A)
- RGS9 (regulator of G protein signaling 9)
- DHRS3 (dehydrogenase/reductase 3)
- OPN1SW (opsin 1, short wave sensitive)
- ABCA4 (ATP binding cassette subfamily A member 4)
- GPC2 (glypican 2)
- GNGT1 (G protein subunit gamma transducin 1)
- RGS9BP (regulator of G protein signaling 9 binding protein)
- APOE (apolipoprotein E)
- LRP1 (LDL receptor related protein 1)
- CNGA1 (cyclic nucleotide gated channel subunit alpha 1)
- CNGB3 (cyclic nucleotide gated channel subunit beta 3)
- SAG (S-antigen visual arrestin)
- RP1 (RP1 axonemal microtubule associated)
- LRP2 (LDL receptor related protein 2)
- CLPS (colipase)
- RBP1 (retinol binding protein 1)
- RBP4 (retinol binding protein 4)
- AGRN (agrin)
- RDH10 (retinol dehydrogenase 10)
- SDC3 (syndecan 3)
- AKR1B10 (aldo-keto reductase family 1 member B10)
- GPC5 (glypican 5)
- APOA1 (apolipoprotein A1)
- AKR1C1 (aldo-keto reductase family 1 member C1)
- APOA2 (apolipoprotein A2)
- GUCA1A (guanylate cyclase activator 1A)
- GPC4 (glypican 4)
- SDC1 (syndecan 1)
- FNTA (farnesyltransferase, CAAX box, subunit alpha)
- TTR (transthyretin)
- GUCA1C (guanylate cyclase activator 1C)
- PRKCA (protein kinase C alpha)
- CNGB1 (cyclic nucleotide gated channel subunit beta 1)
- LPL (lipoprotein lipase)
- RCVRN (recoverin)
- PNLIP (pancreatic lipase)
- NMT1 (N-myristoyltransferase 1)
- AKR1C3 (aldo-keto reductase family 1 member C3)
- RDH5 (retinol dehydrogenase 5)
- CNGA2 (cyclic nucleotide gated channel subunit alpha 2)
- RBP3 (retinol binding protein 3)
- GUCY2F (guanylate cyclase 2F, retinal)
- GPC6 (glypican 6)
- STRA6 (signaling receptor and transporter of retinol STRA6)
- PDE6C (phosphodiesterase 6C)
- METAP1 (methionyl aminopeptidase 1)
- LRP8 (LDL receptor related protein 8)
- PPEF1 (protein phosphatase with EF-hand domain 1)
- SDC2 (syndecan 2)
- APOB (apolipoprotein B)
- RLBP1 (retinaldehyde binding protein 1)
- RHO (rhodopsin)
- GUCY2D (guanylate cyclase 2D, retinal)
- SDC4 (syndecan 4)
- GPC1 (glypican 1)
- HSPG2 (heparan sulfate proteoglycan 2)
- LDLR (low density lipoprotein receptor)
- PLB1 (phospholipase B1)
- AKR1C4 (aldo-keto reductase family 1 member C4)
- BCO1 (beta-carotene oxygenase 1)
- RDH11 (retinol dehydrogenase 11)
- CNGA4 (cyclic nucleotide gated channel subunit alpha 4)
- RBP2 (retinol binding protein 2)
- APOC2 (apolipoprotein C2)
- CNGA3 (cyclic nucleotide gated channel subunit alpha 3)
- METAP2 (methionyl aminopeptidase 2)
- PDE6B (phosphodiesterase 6B)
- RDH8 (retinol dehydrogenase 8)
